Organism: Homo sapiens
Source: Harmonizome dataset NURSA Protein Complexes
Set type: protein complex
Association: protein-protein complex associations by identification of protein in complex recovered using IP-MS
Measurement: protein complex by immuno-precipitation followed by mass spectrometry

Genes (146):
ACTB, ACTC1, ACTL6A, AFF4, AGBL3, ALYREF, ANXA2, CCNC, CD2, CDC23, CDC5L, CDK19, CDK8, CDK9, DDB1, DDX17, DDX27, DDX5, DLD, EEF1A1, EEF1A2, EIF2S1, EIF4A2, EIF4A3, ENO1,
EPM2A, EXOSC6, EXOSC9, GAPDH, GATAD2A, GATAD2B, GPN1, GTF2I, GTF3C4, H1-1, HDAC1, HNRNPA1, HNRNPC, HNRNPK, HNRNPM, HNRNPU, HSP90AA1, HSPA1B, HSPA1L, HSPA5, HSPA6, HSPA8, HSPA9, HSPB1, KATNAL2,
KHDRBS1, LDHA, MATR3, MDC1, MED1, MED12, MED13, MED13L, MED14, MED15, MED16, MED17, MED18, MED19, MED20, MED22, MED23, MED24, MED25, MED26, MED27, MED28, MED29, MED30, MED4,
MED6, MED7, MED8, MED9, MTA2, NAT10, NCOA5, NDRG1, NPM1, NUCLEOLIN, NUMA1, PBRM1, PCBP1, PCBP2, POLR2A, POLR2B, POLR2C, POLR2E, POLR2G, PRDX1, PRPF19, PTBP1, PTOV1, PUF60, RACGAP1,
RBBP4, RBMXL1, RFC2, RFC3, RFC4, RPAP2, RPL13, RPL13A, RPL18, RPL19, RPL3, RPL6, RPL7, RPL7A, RPL8, RPLP0, RPS27A, RPS3, RPS3A, RPS4X, RPS4Y1, RPS6, RPS8, RSL1D1, RUVBL1,
RUVBL2, SF3B3, SFPQ, SMARCA5, SMARCB1, SNED1, SNRNP200, SPTAN1, TARDBP, TOP2A, TOP2B, TRIM28, TUBA1B, TUBA3E, TUBB, TUBB4B, U2AF1, VIM, YWHAE, ZMYND8, ZNF687

Gene list: BL2436 (MED1)
